GOBP_REPLICATION_FORK_REVERSAL
Mus musculus, MSigDB 2026.2.Mm, GO biological process

replication fork reversal

Exact source: GO:0071932

Members (5):
- Carm1 (coactivator-associated arginine methyltransferase 1)
- Dna2 (DNA replication helicase/nuclease 2)
- Hltf (helicase-like transcription factor)
- Parp1 (poly (ADP-ribose) polymerase family, member 1)
- Zranb3 (zinc finger, RAN-binding domain containing 3)
